Organism: Candida albicans SC5314
Source: Candida Genome Database phenotype annotations

Genes whose perturbation gives this phenotype (1):
- CAALFM_CR09100CA (pyridoxine 4-dehydrogenase): overexpression, heterozygous diploid, classical genetics PMID:15114480

Phenotype: oxidative stress resistance: normal (1,1'-azobis(N,N-dimethylformamide))
Parent terms: is a oxidative stress resistance: normal
